Organism: Danio rerio
Source: FishEnrichr library GO Molecular Function 2018
Set type: genes annotated to a Gene Ontology molecular function

Genes (45):
chico tle5 si:ch211-177d9 med30 med13b si:dkey-33g10 atn1 sin3b uxt tcerg1a tle3a med4 med1l med10 med21 tle2c si:dkey-93h22 ppargc1b tfap2b pprc1 med17 crsp7 ppargc1a uri1 rereb
tle3b med14 zgc:114119 tcerg1b rerea med8 cited4a wbp2 sin3aa dnajb1a med24 cited2 dnajb1b med1 wbp2nl med13a med18 sin3ab tle2b cited4b

Gene list: RNA polymerase II transcription cofactor activity (GO:0001104)
